regulation of skeletal muscle fiber development
Homo sapiens, Gene Ontology annotations

Any process that modulates the frequency, rate or extent of skeletal muscle fiber development. Muscle fibers are formed by the maturation of myotubes. They can be classed as slow, intermediate/fast or fast.

Identifier: GO:0048742
Synonyms: regulation of skeletal muscle fibre development; regulation of skeletal myofiber development; regulation of skeletal myofibre development
Parent terms: is a regulation of myotube differentiation; is a regulation of cell development
Regulates: regulates skeletal muscle fiber development
Child terms with annotated genes: positive regulation of skeletal muscle fiber development (7)
Aspect: biological process
Evidence codes: IBA biological aspect of ancestor; ISS sequence or structural similarity

Genes annotated directly (3):
- HDAC9 (histone deacetylase 9): involved in, ISS
- NACA (nascent polypeptide associated complex subunit alpha): involved in, ISS
- FBXO22 (F-box protein 22): involved in, IBA

Further genes annotated to more specific terms (7):
- ACTN3 (actinin alpha 3)
- LMOD3 (leiomodin 3)
- MYF5 (myogenic factor 5)
- MYF6 (myogenic factor 6)
- MYOD1 (myogenic differentiation 1)
- MYOG (myogenin)
- SHOX2 (SHOX homeobox 2)
